# autosomal dominant intellectual developmental disorder 69

Organism: Xenopus laevis
Source: Alliance of Genome Resources disease annotations
Evidence codes: IEA electronic annotation

An autosomal dominant intellectual developmental disorder characterized by developmental delay with variably impaired intellectual development that has material basis in heterozygous mutation in the LMAN2L gene on chromosome 2q11.

Associated genes (2):
- lman2l.L (lectin, mannose-binding 2-like L homeolog): implicated via orthology, IEA based on LMAN2L (Hsa)
- lman2l.S (lectin, mannose-binding 2-like S homeolog): implicated via orthology, IEA based on LMAN2L (Hsa)

Identifier: DOID:0061042
Synonyms: autosomal dominant mental retardation 69; MRD69
Parent terms: is a autosomal dominant intellectual developmental disorder
